ZNF484 (zinc finger protein 484)
Homo sapiens, ChEA3, GTEx co-expression library

Content: the 300 genes whose expression follows the factor's most closely across GTEx samples

Co-expressed genes (300):
USP45, ZNF337, ZFP82, ZNF549, ZNF461, SPIN3, ZNF566, TRDMT1, ZNF227, PAXIP1-AS2, ZNF286B, ZNF221, ZNF674, LINC01772, MTBP, ZNF611, ZNF283, ZFP37, ZNF225, RAB3GAP2, TAS2R14, RAPGEF6, BICD1, SPRY3, RPAP2,
ZBTB41, ZNF14, KIAA1586, ZNF347, TRAF3IP2-AS1, PIK3C3, LIN7A, ZNF382, ZNF286A, FAM133B, OBI1, ZNF175, ANKRD13C, ZNF445, ZNF510, STARD4-AS1, GPALPP1, PUS7L, ZNF235, POLR3F, RUNX1T1, RFXAP, JMJD1C, MCM3AP-AS1, TAS2R4,
ZNF30, ZNF785, GNPDA2, RGS17, ZNF702P, ZNF521, MOSMO, KIN, ALS2, ZNF224, ZFP30, SP4, CAMK4, ATG12, ZNF222, CEP170, CERS5, LRRC40, HNRNPA1L2, C20orf204, FBXO11, KCND2, DUSP12, MAP3K12, ING3,
ZIC4, NREP, CCDC175, ADAM22, CAMKK2, FOXN2, KIAA1614, CNPY1, ZNF738, TRANK1, DFFB, ZEB1-AS1, CROCCP3, UPF3B, TAS2R19, SLC35B4, GRIK2, MAB21L1, ZIK1, ZNF519, RELN, KRABD5, ZNF721, GABRA6, RNF146,
MTCL1, INPP4A, STXBP5L, NSD3, MMP24, ZNF155, KCNAB3, SCN2A, CACNA1A, SHF, ENO2, PPFIA4, SYT2, ZDHHC17, SLC35F4, ZIC3, MIR124-1HG, CLK4, PSIP1, CADM3, ZNF17, PAXIP1, CEP120, CHM, WSCD2,
NEUROD1, KCNK9, ATF2, PURB, FERRY3, ZNF417, PRRT2, BARHL2, EN2, ZKSCAN7, GRM1, RUFY2, GRM4, TRIM67, ZNF253, ZNF614, PCDHGC4, ZNF493, CLVS2, KCNC1, ZIC5, VSX1, CBLN1, CRTAM, TMC2,
VAX2, HDX, ZNF585A, FSTL5, ZIC2, NCR3LG1, CBLN3, ZNF420, ZNF182, ETV1, C2CD5, SOCS5, MCTP1, AKAIN1, SRGAP2B, CSNK1G3, SRRM4, ZNF568, GABRD, NPTX1, ZFP69B, LINC00630, MTCL2, ZIC1, SHISA8,
KCNA1, BDP1, ZSCAN30, SRGAP2C, RAB37, XKR7, SNRNP48, PRANCR, TUBGCP4, USP33, CEP295, ZNF354C, ZNF441, ZNF45, OR1F1, LINC00304, ZNF620, PDE6C, PISD, YEATS2, SRRM3, SLF1, TMEM145, CTDSPL2, CHN2,
PAX6, ZNF781, GPR137C, TMEM266, PRR35, TBC1D31, UBAP1L, MICAL2, OIP5-AS1, PGBD1, KRABD4, BBS7, GLCE, ZP2, TMEM178A, UNCX, PKD1, ZNF699, MYT1, GPR180, KLHL3, TTC21B, SSH1, NRXN3, ZNF169,
ZNF660, TRIM3, DENND4A, ANP32E, ICE1, GLMN, RNF112, ADAMTS18, ZBTB18, B4GALT6, MBD5, ZNF527, DIRAS2, MINDY2, TRIM9, PRELID3A, SPOCK1, SLC8A2, TERF1, CALN1, MAP3K7, BARHL1, ORC4, ZNF625, TIAM1,
LINC02010, ZNF197, GACAT2, ZNF529, RIT2, SSTR2, BOD1L1, KIAA0087, CHD7, ZNF530, WDR89, PRR3, GRIN2C, TLX3, ZNF816, LRCH3, SYT4, TRIM46, ZNF528, TFAP2E, HACE1, ZSCAN12, GPATCH8, TLL1, ZNF615,
LATS1, VN1R1, INTS2, CDH7, ZNF285, ZNF157, CNKSR2, ZNF669, MICU3, ARMC8, PAK5, BBS10, UBASH3B, LINC02054, RBFOX3, MDGA1, STXBP1, FGF3, CASP8AP2, TMEM120B, CELF1, USP48, CDC27, TRIM52, PRCD
